Organism: Caenorhabditis elegans
Source: WormEnrichr library GO Biological Process 2018
Set type: genes annotated to a Gene Ontology biological process

Genes (45):
- F09A5.2 (Putative tyrosine-protein kinase F09A5.2)
- kin-9 (Protein kinase domain-containing protein)
- R09D1.12 (Protein kinase domain-containing protein)
- kin-16 (Receptor-like tyrosine-protein kinase kin-16)
- scd-2 (ALK tyrosine kinase receptor homolog scd-2)
- W04G5.10 (receptor protein-tyrosine kinase)
- vab-1 (Ephrin receptor 1)
- vhp-1 (Tyrosine-protein phosphatase vhp-1;protein-tyrosine-phosphatase)
- kin-15 (Receptor-like tyrosine-protein kinase kin-15;receptor protein-tyrosine kinase)
- svh-2 (Tyrosine-protein kinase receptor svh-2)
- wdr-23 (DDB1- and CUL4-associated factor 11 homolog)
- ife-2 (Eukaryotic translation initiation factor 4E-2)
- F59F5.3 (Protein kinase domain-containing protein)
- cam-1 (Tyrosine-protein kinase receptor cam-1)
- let-23 (Receptor tyrosine-protein kinase let-23;receptor protein-tyrosine kinase)
- old-1 (Tyrosine-protein kinase receptor old-1)
- lin-52 (Protein lin-52)
- Y50D4B.6 (receptor protein-tyrosine kinase)
- ver-4 (Tyrosine-protein kinase receptor ver-4)
- pkc-1 (Protein kinase C;Protein kinase C-like 1B)
- flor-1 (Protein kinase domain-containing protein)
- F09G2.1 (Protein kinase domain-containing protein)
- csp-1 (Caspase A subunit p16)
- old-2 (receptor protein-tyrosine kinase)
- dat-1 (Sodium-dependent dopamine transporter)
- kin-36 (Protein kinase domain-containing protein)
- W03A5.1 (Protein kinase domain-containing protein)
- F11E6.8 (Protein kinase domain-containing protein;Serine-threonine/tyrosine-protein kinase catalytic domain-containing protein)
- hda-1 (Histone deacetylase 1)
- ced-3 (Cell death protein 3 subunit p17)
- smf-1 (NRAMP-like transporter smf-1)
- mev-1 (Succinate dehydrogenase cytochrome b560 subunit, mitochondrial)
- rhy-1 (Regulator of hypoxia-inducible factor 1)
- fos-1 (Transcription factor fos-1)
- kin-23 (pseudo)
- R09D1.13 (Protein kinase domain-containing protein)
- lin-18 (Inactive tyrosine-protein kinase RYK)
- ver-3 (Tyrosine-protein kinase receptor ver-3)
- daf-2 (Insulin-like receptor subunit beta;Protein kinase domain-containing protein;receptor protein-tyrosine kinase)
- gst-1 (Glutathione S-transferase P)
- jnk-1 (Stress-activated protein kinase jnk-1)
- B0252.1 (Protein kinase domain-containing protein)
- ver-1 (Protein ver-1)
- kin-30 (Protein kinase domain-containing protein)
- egl-15 (Myoblast growth factor receptor egl-15;receptor protein-tyrosine kinase)

Gene list: negative regulation of response to stimulus (GO:0048585)
